Gene list: Degradation of GLI2 by the proteasome
Species: Homo sapiens
Database: Harmonizome dataset Reactome Pathways 2014
Link: http://www.reactome.org/PathwayBrowser/#/R-HSA-5610783
Set type: pathway

Genes (59):
PSMD1, PSMA4, UBB, PSMD5, PSMD4, PSME2, PSMA2, PSMD13, PSMB6, PSMB3, GLI2, PSMC1, PSMB2, PSMD6, GSK3B, PSMF1, PSMB7, BTRC, RBX1, PSME4, CUL1, PSMD9, PSME3, PSMA7, PSMD12,
PSMD11, PSMA1, CSNK1A1, PSMD14, PSMA8, PSMC2, PSMB1, PSMD3, UBA52, PSMD7, UBC, PSMD10, PSMA5, SKP1, PRKACB, PSMD8, PSMC4, PSMD2, PSMB10, PSMC6, PSMC5, PSMB11, PSMB9, PRKACG, PSME1,
PSMB4, PSMA6, RPS27A, PSMA3, SUFU, PRKACA, PSMB8, PSMC3, PSMB5
